GO term: alpha-1,4-glucan glucosyltransferase (UDP-glucose donor) activity
Species: Candida tropicalis MYA-3404
Database: Gene Ontology annotations
Description: Catalysis of the reaction: [(1->4)-alpha-D-glucosyl](n) + UDP-alpha-D-glucose = [(1->4)-alpha-D-glucosyl](n+1) + H+ + UDP.
Identifier: GO:0004373
Synonyms: glycogen (starch) synthetase activity; glyucogen (starch) synthase activity
Parent terms: is a alpha-1,4-glucan glucosyltransferase (NDP-glucose donor) activity; is a UDP-glucosyltransferase activity
Aspect: molecular function
Evidence codes: IEA electronic annotation

Genes annotated directly (2):
- GSY1 (glycogen (starch) synthase): enables, IEA
- CTRG_04414 (uncharacterized protein): enables, IEA
